DrugBank Drug Targets
Organism: Homo sapiens
Source: Harmonizome
Sets of proteins targeted by drugs by manual literature curation

Primaquine: CYP1A1, CYP1B1, KRT7, NQO2
  A N-substituted diamine that is pentane-1,4-diamine substituted by a 6-methoxyquinolin-8-yl group at N(4) position. It is a drug used in the treatment of malaria and Pneumocystis pneumonia. (Chemical Entities of Biological Interest Ontology, CHEBI_8405)
SR-123781A: F2R, SERPINC1
Bicine: PLG
  A Good's buffer substance that is N,N-bis(2-hydroxyethyl)glycine or its zwitterionic/carboxylate form. (Chemical Entities of Biological Interest Ontology, CHEBI_39065)
(2R)-N-[(2R)-2-(DIHYDROXYBORYL)-1-L-PROLYLPYRROLIDIN-2-YL]-N-[(5R)-5-(DIHYDROXYBORYL)-1-L-PROLYLPYRROLIDIN-2-YL]-L-PROLINAMIDE: DPP4
Mitotane: CYP11B1, FDX1, SERPINA6, SHBG
XL844: CHEK1, CHEK2
SNX-5422: HSP90AA1, HSP90AB1
Ajmaline: ORM1, SCN5A
Hydrocodone: OPRD1, OPRM1
  An organic heteropentacyclic compound that has formula C18H21NO3. (Chemical Entities of Biological Interest Ontology, CHEBI_5779)
Hyperforin: ABCC2, ALOX5, NR1I2, PTGS1, SLCO1B1
  A sesquarterpenoid that has formula C35H52O4. (Chemical Entities of Biological Interest Ontology, CHEBI_5834)
ICA-105665: KCNQ1, KCNQ2, KCNQ3, KCNQ4, KCNQ5
L-Phospholactate: PKM
Diethylcarbamazine: ALOX5, BCHE, PTGS1
6-PHENYL[5H]PYRROLO[2,3-B]PYRAZINE: CDK5, CDK5R1
Hexachlorophene: GLUD1, SDHD
AP1903: MTOR
SYM001: RHD
Azelaic Acid: AKR1D1, SRD5A2, TYR
  An alpha,omega-dicarboxylic acid that is heptane substituted at positions 1 and 7 by carboxy groups. (Chemical Entities of Biological Interest Ontology, CHEBI_48131)
Glucosamine: CYP2E1, IFNG, NFKB2, TNF
Para-Toluene Sulfonate: CTSH, LYZ
6-MORPHOLIN-4-YL-9H-PURINE: CHEK1
Tris(Hydroxyethyl)Aminomethane: AMY1A
Epoetin alfa: EPOR
histamine dihydrochloride: HRH2
Salicylate-sodium: PTGS1, PTGS2
2-(4-Chlorophenyl)-5-Quinoxalinecarboxamide: PARP1
FLUORESCIN: IGHG1
  A xanthene that has formula C20H14O5. (Chemical Entities of Biological Interest Ontology, CHEBI_42492)
ATG003: CHRNA10, CHRNA9
Methyclothiazide: CA1, CA2, CA4, SLC12A1
Diflunisal: ALB, PTGS1, PTGS2, SLC22A6, TTR, UGT1A8
  An organofluorine compound comprising salicylic acid having a 2,4-difluorophenyl group at the 5-position. (Chemical Entities of Biological Interest Ontology, CHEBI_39669)
